Set: GTEx Thyroid 20-29 vs 60-69
Species: Homo sapiens
Database: Harmonizome dataset GTEx Tissue-Specific Aging Signatures
Description: aging signature described by "GTEx [Tissue] [Background Age] vs [Sample Age]" (Genotype Tissue Expression)
Set type: tissue sample
Association: gene-tissue sample associations by differential expression of gene across tissue samples
Measurement: gene expression by RNA-seq

Increased expression (250):
RORB PTCHD4 GDF15 EPHA10 BMPR1B HBA2 EYA4 NTF4 SPATA18 HSPA1B SLC2A3 TCIM GATA5 HSF4 HBB ANKRD37 ZMAT3 HSPA1A ATF3 CCN1 SMCO3 H2BC18 BHLHE40 CCDC148 STC1
SUMO4 HSPA6 CADM2 LEPR UPK3BP1 RCCD1 STPG2 PBX3 ZFP36 PPP1R15A MCF2 MAN1C1 CEP57L1 ALAS2 SLC6A3 HBA1 SLC25A37 SOAT2 SERPINE1 TTC14 KRTAP5-1 HBEGF LINC01354 FAM185A DNAJB1
CACNA1B DNAJB4 ENTPD8 SPIN4 SRSF5 IER5L MYH15 IVNS1ABP HADHAP1 DGKB SLC52A1 LOC102724428 JUN TMEM178A ARL6IP6 DAPL1 CRABP1 CACNB4 TRAF3IP2-AS1 CP MAFF EDA2R NUP58 VWA5B2 H3C10
KAT2A DUSP5 ACHE APOLD1 POU2AF3 GALNT16 BBS9 FGFR1OP2 GCC2-AS1 NKAIN4 TNFRSF10C CNNM1 SLC25A27 THBS3 SOD3 LINC02539 CCDC30 MUC16 CXCL2 ANKS1B DDIT3 SPDYA CPAMD8 GZMH CDKN2B
PTN PTPRG-AS1 INO80E CA2 VWA3A SMOC2 EGR3 SYNGR1 ANGPTL5 CEP170 CEP112 PELI1 ZNF248 MELTF-AS1 KIAA0753 TREM1 RANBP10 DUXAP8 CRMP1 MICAL3 CXCL8 CDKN1B TNK2 DLL4 CHN2
EGR1 PJVK KLK1 UBC CTNNA3 FOS CNIH3 DRD4 CLK1 QTRT1 FAM156A ODAD2 KNDC1 CSAD STX16 MANEAL EPHA5 STC2 MEF2C-AS1 FGF14 RAB8B SLC25A29 CTBP1 ZFR2 JUND
HACE1 SPTBN4 MIR3677HG TSKU-AS1 HYMAI DNAH17 KLHDC1 TEX9 EPS15L1 RBM19 PYHIN1 HESX1 POGZ GBP1 DUSP2 DUSP8 CPEB1 LOC100422526 NRXN1 BTG2 MORC3 ULK4 ZC2HC1A SLC4A1 LINC-PINT
ACBD4 PLA2G4B LINC00571 FAS FAM27E3 SCML2 CSNK1E COL17A1 GULP1 GEM BORCS8-MEF2B PGGHG CPNE7 LIPI ADM CITED2 BHLHE40-AS1 CCDC171 NUTM2B-AS1 BRINP1 ZBED11 RPL4P6 CEP128 ANKS3 SMPD3
SPEF2 ARMC2 COX10-DT LCAT ZDHHC21 PLCD4 RARRES2 DCT LCDR CEROX1 INVS CCN2 DPH7 SMKR1 TMEM130 SFRP4 AZIN2 MFAP5 LIME1 PNISR ACYP1 NSUN6 GRAMD2A LOC100130691 COL4A3
DICER1-AS1 DEPDC1B GATD1-DT TMEM123-DT GRIP2 PRRT2 RGS11 FYB2 POC1B IRF2BP2 H2BC9 EPHA7 PCSK4 ADAM33 TRIM55 ECHDC2 ANKMY1 AGBL2 SLC6A12-AS1 POLR2F APBB3 PAPPA2 PCNX2 KCNE3 PCDH9

Decreased expression (250):
ZNF518B, AAR2, GIMAP6, CSTF1, BCL9, CBX6, CLP1, HPS6, KTI12, INTS14, TRIM32, FAF2, TRMT10C, DDX28, PHETA2, RRAGA, CNP, RFLNB, UBASH3B, YTHDF2, GTF3C4, GIMAP7, FAM43A, CARD6, ACKR5,
NCOA4, EPHB4, KIFBP, PLRG1, NOL11, POP1, RIPK1, BLMH, DHX8, TFIP11, EIF4E2, TRIM24, LCMT2, CASKIN2, VIRMA, EPHB2, TSPYL5, ZNF792, KBTBD4, SP6, RIOK2, KEAP1, FASTKD5, ZBTB39, COA7,
USP10, INKA2, MRPL46, SMU1, MAD2L1BP, PEX11B, TOE1, RPUSD2, MED18, ELOVL1, PWP1, UMPS, MAP10, TUBA1C, PSMD12, TMEM164, TUBB4B, EHD4, PSEN1, RBM15B, DBR1, SNAI2, PSMD11, ADPRH, USP7,
RETREG3, CHPF2, DOLK, NT5DC2, AHCYL1, COIL, ELP3, SRXN1, FEN1, ZNF426, GPAT4, CCNJ, SRPX, PRDX1, ASB8, RIC8A, SPTLC2, VPS18, POLR2B, TRIM21, SNIP1, CLPX, PIK3C3, GCLC, FAM110D,
TP53RK, GNPNAT1, ABRAXAS2, MUL1, GJA4, MIR22HG, ABT1, SMG8, CSTF2T, RARS1, GIMAP4, TRMT5, UTP3, BUD13, THUMPD3, KDM1A, NOL9, PREX1, TXNRD1, TRIM13, MOCS3, ACVRL1, GSPT2, GSK3B, ADRA1B,
PIGBOS1, CDC42, GSR, EDC3, TMEM87A, TBK1, VCP, KIRREL1, PSMA6, PALS2, NECTIN1, ZNF629, TBXA2R, IP6K1, SSTR2, SPRTN, GIMAP8, TMEM86A, GPN2, BLOC1S3, PLAA, TJP1, GALNT2, ADAMTS15, C6orf47,
CYFIP1, PROB1, UTP25, OLFM2, UBIAD1, UBE2J1, C5AR2, DCAF7, PPM1G, MGA, RAB11A, NANP, DARS2, ELOA, CUL3, SH2D3C, MICALL1, RIOX1, MTCO1P12, SUPT16H, SMC3, CIAPIN1, RTL6, TIMP4, GPRC5B,
DCTN5, TOMM70, BAK1, NUP133, MRM3, LENG9, SLC61A1, COPB2, DDX20, SZRD1, CBR1, ZBED1, CUTC, PDE12, DNAJC14, TKT, ADCY3, CCDC71, DDX52, NCMAP, MTPAP, RNF24, ID1, MSANTD3, TRIP12,
GTF2E1, NPAT, GATA2, TFRC, INPP5A, ZNF697, NIF3L1, EFTUD2, ZDHHC5, PI15, RAMAC, E2F6, CRISPLD2, UTP15, DDX1, PBDC1, AKR1C1, EID2, GIMAP1, APEX2, SF3B4, WBP1L, FBXL5, LRRC4, DHX57,
TRIM16, ATMIN, SCAMP2, OSGIN1, INKA1, PPP1R8, RTCB, RGS3, ZNF281, DLD, ZSCAN12, ZNF747, FECH, MRFAP1L1, DTL, VPS33A, TALDO1, PIK3R4, ZNF587B, TUBB, ELAC2, KCTD21, HECW2, GJC1, ZBTB24
